# G0 to G1 transition (GO:0045023)

Organism: Rattus norvegicus
Source: miEAA, GO Annotations indirect mature

microRNAs (2):
rno-let-7a-5p, rno-miR-18a-5p
